# regulation of transcription by RNA polymerase I

Organism: Schizosaccharomyces pombe
Source: Gene Ontology annotations
Aspect: biological process
Evidence codes: ISO sequence orthology

Any process that modulates the frequency, rate or extent of transcription mediated by RNA polymerase I.

Genes annotated directly (1):
- ckb2 (CK2 family regulatory subunit protein): involved in, ISO

Further genes annotated to more specific terms (8):
pwp1, lsc1, lsk1, utp15, prh1, nan1, lsg1, utp10

Identifier: GO:0006356
Synonyms: regulation of transcription from Pol I promoter; regulation of transcription from RNA polymerase I promoter
Parent terms: is a regulation of DNA-templated transcription
Regulates: regulates transcription by RNA polymerase I
Child terms with annotated genes: positive regulation of transcription by RNA polymerase I (8); regulation of transcription of nucleolar large rRNA by RNA polymerase I (1)
